# mitochondrial mRNA 3'-end processing

Organism: Caenorhabditis elegans
Source: Gene Ontology annotations
Aspect: biological process
Evidence codes: IBA biological aspect of ancestor

Any process involved in forming the mature 3' end of an mRNA molecule that derives from the mitochondrial genome.

Genes annotated directly (1):
- angl-1 (Endonuclease/exonuclease/phosphatase domain-containing protein): involved in, IBA

Identifier: GO:0090616
Parent terms: is a mitochondrial RNA 3'-end processing; is a mRNA 3'-end processing; is a mitochondrial mRNA processing
